histone H3K23 ubiquitin ligase activity
Bos taurus, Gene Ontology annotations

Catalysis of the transfer of a ubiquitin molecule to histone 3 at the lysine-23 residue.

Identifier: GO:0140234
Parent terms: is a histone H3 ubiquitin ligase activity
Aspect: molecular function
Evidence codes: IEA electronic annotation; ISS sequence or structural similarity

Genes annotated directly (2):
- HLTF (helicase like transcription factor): enables, IEA
- UHRF1 (ubiquitin like with PHD and ring finger domains 1): enables, ISS
